Transcription factor: SCMH1 (Scm polycomb group protein homolog 1)
Species: Homo sapiens
Database: ChEA3 tissue library, urinary
Content: genes co-expressed with the factor in samples of this tissue

Co-expressed genes (300):
ARHGAP10, DPY19L1P2, ZNF208, PGM5, YY1AP1, CEP70, RP5-901A4.5, FGGY, CTD-2336O2.2, RHBDD1, FAM13B, SFMBT2, KCNN2, FAM185BP, ADGRB3, CFD, PSD, ITGA7, AC004076.9, CTB-159G17.4, ANKAR, RP11-408E5.6, MARK4, FAM114A2, CCDC60,
RAB37, DYNC1I1, RAB23, SAPCD2P2, TBX20, FBXW4, TSNARE1, TDRD3, ANKS1B, FBXW7, PHF7, BSNDP4, ZNF609, SWT1, DYM, H4C5, PRMT7, PLCD4, UBFD1P1, HIPK3, CTD-2547E10.3, KRT17P2, RCC2P5, OR4K6P, ZFPM2,
ESYT2, FANCL, PLA2G10, METTL24, AL591704.9, UBXN7, SLC43A1, COL24A1, FCHO2, CHMP1B2P, MAS1LP2, SPATA6, RP11-498M14.2, AC104057.1, DNM1P47, RP11-598G2.1, STK39, ARHGAP12, H2BC4, KAT8, OMA1, ATP7B, OR4A15, DUX4L33, MTND6P10,
SLC25A1P4, FBXO9, AC005086.3, RP11-1021N1.1, HS3ST2, SPATA31E3P, RARRES2P10, NDRG3, IGHV3-30-2, P2RX1, NOBOX, KRTAP12-4, OR10G6, ADAMTS17, PHF21A, ABCD1P2, TPST1, EXOC6B, MROH4P, SAMD13, HMGN1P34, ATP5PD, JPH2, CTD-2369P2.10, RP11-21I4.2,
TMCC1, RARRES2P7, AC007064.29, APLF, OR4K4P, CCDC7, RP4-668E10.2, NRSN1, CD6, RP11-313P13.4, SLC25A1P2, RP11-419L9.1, LPAR3, OR6N1, ELF2, H1-2, ARGFXP1, EML2, RP5-1004I9.2, OR10J9P, NMS, CCND3P2, NFYAP1, H4C3, RP11-485B17.12,
PLIN4, ZNF236, RELL1, DCLK2, IGLVIV-64, UIMC1, HAUS4P1, AP3B2, CNN1, ACVR2A, EFCAB12, FBXO46, OR8J1, OR4X1, QRICH1, RP11-98J23.2, AP000457.2, KATNIP, OR1A1, RP11-955H22.4, RP11-667F9.1, RPL36P1, LLPHP1, OSBPL10, SGCA,
EVC2, KRTAP2-5P, POPDC2, GOLGA2P9, CARF, SLC29A4P2, H2AC6, XXBAC-B33L19.10, SLAMF7, ADAM33, IGHVII-49-1, RP1-274L7.3, AC009947.2, AC079395.1, ASAH2B, NOX5, SPIDR, FAM185A, UAP1L1, DACT3, RP1-172I22.1, ABHD17AP7, CCDC126, PI16, AC007322.3,
RP11-241F15.5, SVIL, ANAPC2, EEF1AKMT1, AKR1E2, SCLT1, RP11-1415C14.3, MTCYBP1, KDM4C, MINDY3, TBC1D21, ABTB1, KRTAP4-16, PLEKHM3, RP11-12D5.4, ZNF485, RP11-583F24.4, RP11-161P17.2, BNC2, CDYL, CACNA1C, FAM120B, NXPE2P1, RP1-118J21.24, RP11-321E2.12,
FAM166AP6, ZNF500, TCEA3, ZSWIM5, BBS9, TRBV1, RAC1P6, PMS2P3, MARK2P14, EXOSC1, TBCEL, HPSE2, KIAA0586, OR4M1, LYPLA2P3, GUSBP9, FTLP19, METTL25, GRAMD4P1, H2AC21, RP11-62L10.1, RP11-24P24.1, IGKV2D-23, PHLDB3, H2AC20,
USP17L15, OR5M10, PRELID2, KCNK16, COX5BP8, RARRES2P9, AC003958.6, RP11-944L7.6, SOBP, EFCC1, MARK2P13, MRPL20, H4C16, TSPY13P, MICA, RP11-583F24.3, SCARA5, KANK2, SMIM1, H4C11, CCER1, PTPN22, GAD2, RP11-812E19.12, DUX4L19,
CCDC91, STMN1P2, MOB1AP2, AMY2B, COX6B1P7, TTLL5, DUX4L45, DNAI4, AP000567.27, VN1R33P, GSN, PPP1R1AP2, SDK1, CCDC9, TSPY25P, ARHGEF25, TSPY11P, TRBV25OR9-2, TRIM77BP, IGHVIII-26-1, ABHD17AP8, REPS1, OR5AP2, ZNF736P3Y, RP11-206L10.8,
SMTN, RP11-443C10.3, MYOCD, GARIN3P1, AC006335.6, RP11-497H16.7, TAS2R16, OR5G5P, APOOP3, H4C4, OR4K1, ICA1L, RP11-506B6.5, DUX4L18, CU104787.1, OR4N2, DUX4L16, IRX1P1, RP11-19H6.1, AC010141.6, GARNL3, PRAMEF35P, C16orf54, DUSP2, REXO1L3P
